Disease: Post-Concussion Syndrome
Species: Homo sapiens
Database: DisGeNET, all sources
UMLS: C0546983
Class: Disease or Syndrome

Score below 0.1, mostly text-mined (11):
- APOE (apolipoprotein E)
- CSF2 (colony stimulating factor 2)
- ENO2 (enolase 2)
- HTR1A (5-hydroxytryptamine receptor 1A)
- IL1B (interleukin 1 beta)
- LAMC2 (laminin subunit gamma 2)
- S100B (S100 calcium binding protein B)
- CCL2 (C-C motif chemokine ligand 2)
- SNCA (synuclein alpha)
- IMPACT (impact RWD domain protein)
- ADCY10 (adenylate cyclase 10)
